Gene list: GOMF_NUCLEASE_ACTIVITY
Species: Homo sapiens
Database: MSigDB 2026.2.Hs, GO molecular function
Description: nuclease activity
Exact source: GO:0004518

Members (208):
POLD1, NUDT12, PLSCR1, USB1, HELZ2, POLB, ENPP1, ENDOV, NUDT16, SAMHD1, MYG1, RAD50, EXO5, NOB1, ERI1, RAD51C, DNASE1L3, TATDN1, LAS1L, PMS2, REXO1, NYNRIN, RPP14, RNASEH2A, ISG20,
DFFB, EXO1, ENDOG, NME1, EXOSC4, PDE12, ZC3H12C, DNASE1, ZC3H12A, MRE11, ERCC4, SUPV3L1, DIS3L2, MUS81, ERCC1, STK31, CNOT6, RNASE6, RPPH1, ANKLE1, POP4, ASTE1, RNASE1, PIWIL1, POP5,
PNPT1, PAN2, ERCC5, FASTKD5, DXO, DNASE1L2, PNKP, AZGP1, MGME1, HMGA1, RNASEK, EME1, SETMAR, INTS11, EXOSC10, XRCC5, RNASE4, EXOSC7, RIDA, MLH1, RNASE7, RNASEH1, GEN1, RBBP8, DBR1,
TSEN34, NME8, PMS1, ELAC2, ZC3H12B, MEIOB, APEX2, ENPP2, EXOSC5, ERI3, ERI2, RPP30, PLD4, ELAC1, RNASEL, SLFN12L, APLF, TREX2, AGO2, AGO3, XRN1, DDX1, XRCC3, DCPS, SLX1A,
SLFN14, SWT1, TATDN3, WRN, EME2, CPSF3, AEN, FAN1, NME7, DCLRE1B, NME5, N4BP1, POLE, APEX1, ERN1, ANKZF1, ISG20L2, CNOT8, SMG6, MBLAC1, RPP38, PRORP, ENDOU, EXOSC3, POP7,
RNASE2, SND1, NEIL2, CNOT2, TREX1, DNASE2, PLD6, NEIL3, PIWIL3, DROSHA, YBEY, N4BP2, BIVM, DCLRE1C, ANG, DNA2, EXOSC2, TSNAX, KHNYN, DNASE2B, RNASE3, ERN2, SLX1B, RNASE8, DCLRE1A,
RPP40, POLRMT, MBD4, RCL1, DICER1, PIWIL4, ENPP3, XRCC6, OGG1, PLD3, FEN1, REXO4, POP1, DNASE1L1, HMGA2, RPS3, CNOT1, CNOT6L, PARN, XRCC1, RAD9A, SLFN5, EXD3, POLG, SLFN12,
RPP21, SLFN13, LACTB2, DIS3, DCP2, EXOSC9, TOE1, REXO1L1P, RNASET2, NOCT, EXD2, PAN3, TSEN2, ZRANB3, REXO5, REXO2, PNLDC1, MARF1, ALKBH1, NTHL1, AGO4, TRIR, XRN2, DIS3L, RPP25,
PPP1R8, EXOG, NEIL1, CNOT7, ZC3H12D, RAG1, PIWIL2, SPO11
